# autosomal recessive nonsyndromic deafness 68

Organism: Mus musculus
Source: Rat Genome Database disease ontology annotations
Evidence codes: IAGP association of genotype and phenotype; ISO sequence orthology

An autosomal recessive nonsyndromic deafness that has material basis in mutation in the S1PR2 gene on chromosome 19p13.

Genes annotated directly (1):
- S1pr2 (sphingosine-1-phosphate receptor 2): IAGP from MouseDO; ISO from CTD; ISO from OMIM; 1 more

Identifier: DOID:0110519
Synonyms: autosomal recessive deafness 68; AUTOSOMAL RECESSIVE NONSYNDROMIC HEARING LOSS 68; DFNB68; S1PR2-RELATED CONDITION
Parent terms: is a autosomal recessive nonsyndromic deafness
